Gene list: platelet formation (GO:0030220)
Species: Danio rerio
Database: FishEnrichr library GO Biological Process GeneRIF Predicted zscore
Set type: genes predicted for the term from their co-expression with genes already linked to it

Genes (101):
myh10, fn1b, vclb, col2a1b, lamb1a, gna12a, foxc1a, cyp26b1, hspg2, erbb2, lbx2, sfrp2, col1a1b, piezo1, pdgfrb, myo1b, myo1cb, smad1, col12a1b, lrp2a, myo1ea, kdrl, tbx2b, acvrl1, prdm5,
fn1a, lrp5, kitlga, macf1a, mmp15a, lmx1ba, runx1, klf6a, slc12a3, il6st, mafba, boc, mmp14b, yap1, krt8, fzd2, adgrg6, ephb4b, sox10, cxcl12a, ltbp3, fgfr2, angptl1a, sparc, mdka,
creb3l2, adgra2, col18a1a, foxc1b, sox5, slc5a12, cdon, sdc2, zbtb16a, fermt2, atp1a1a.5, ackr3b, quob, loxl3b, scube3, flt4, hes1, itgb1a, enpp2, mmp2, lum, col1a1a, col1a2, pmelb, hmcn2,
slc4a2a, dpt, hapln1a, mmp15b, fbn3, itga8, ccdc80, tgfb1a, cxcl18b, spry4, ctsk, ednraa, plod1a, tgfb3, sox9a, scinla, egfra, col12a1a, igf2b, svep1, jag1b, pdgfra, il4r.1, pkd2, mmp14a,
gli2a
